Organism: Drosophila melanogaster
Source: FlyBase phenotype annotations (phenotypic class, or the anatomical structure affected)

Genes whose perturbation gives this phenotype (11):
- ptc (patched): ptc<7> PMID:9347915
- S (Star): S<126> PMID:9226439
- rho (rhomboid): rho<7M43> PMID:9347915; rho<6> PMID:9226439
- tin (tinman): tin<45> PMID:7925017; tin<346> PMID:7925017; tin<EC40> PMID:7925017
- sim (single-minded): sim<2> PMID:9347915; sim<2> PMID:9226439
- pnt (pointed): pnt<Δ114> PMID:9226439; pnt<rM254> PMID:9226439
- wg (wingless): wg<l-12> PMID:9347915
- btn (buttonless): btn<r3> PMID:7821224
- spi (spitz): spi<1> PMID:9226439
- CycA (Cyclin A): CycA<3> PMID:9226439
- sli (slit): sli<2> PMID:9347915

Phenotype: larval thoracic perisympathetic organ
Neurosecretory organ of a larval thoracic segment, formed by the axons of Tv neurons, wrapped around support cells, forming a compact, globular structure that projects dorsally above the surface of its neuromere (Brown et al., 2006).
Identifier: FBbt:00003217
Synonyms: larval dorsal neurohemal organ; tPSO
Parent terms: is a neurohemal organ; part of larval thoracic segment
